Organism: Homo sapiens
Source: Harmonizome dataset GO Biological Process Annotations 2025
Set type: biological process
Association: gene-biological process associations from curated gene annotations
Measurement: association by literature curation

Genes (17):
- AQP11 (aquaporin 11)
- AQP5 (aquaporin 5)
- AQP6 (aquaporin 6)
- AQP8 (aquaporin 8)
- CA2 (carbonic anhydrase 2)
- HBA1 (hemoglobin subunit alpha 1)
- HBB (hemoglobin subunit beta)
- HBD (hemoglobin subunit delta)
- HBE1 (hemoglobin subunit epsilon 1)
- HBG1 (hemoglobin subunit gamma 1)
- HBG2 (hemoglobin subunit gamma 2)
- HBZ (hemoglobin subunit zeta)
- MINDY4 (MINDY lysine 48 deubiquitinase 4)
- RHAG (Rh associated glycoprotein)
- SLC14A1 (solute carrier family 14 member 1 (Kidd blood group))
- SLC14A2 (solute carrier family 14 member 2)
- UPK3A (uroplakin 3A)

Gene set: one-carbon compound transport
The directed movement of one-carbon compounds into, out of or within a cell, or between cells, by means of some agent such as a transporter or pore. (Gene Ontology, GO_0019755)
Link: http://amigo.geneontology.org/amigo/term/GO:0019755
